LNCAPCLONEFGC
Homo sapiens, Harmonizome dataset CCLE Cell Line Gene CNV Profiles

disease: carcinoma (prostate primary) (Cell Line Ontology, CLO_0007366)

Set type: cell line
Association: gene-cell line associations by copy number variation of gene across cell lines
Measurement: copy number variation by microarray

High copy number (5):
- TRHDE (thyrotropin releasing hormone degrading enzyme)
- ADAMTSL3 (ADAMTS like 3)
- MSI2 (musashi RNA binding protein 2)
- ZNF705G (zinc finger protein 705G)
- GAPT (GRB2 binding adaptor protein, transmembrane)

Low copy number (702):
MSH2, KCNK12, PTPN11, SLC31A1, FAM161A, CCT4, MIR5192, STAT1, TLX2, LBX2, PCGF1, LBX2-AS1, DGUOK, TTC31, MTHFD2, DOK1, LOXL3, CCDC142, MOGS, MRPL53, TET3, AUP1, DCTN1, WBP1, DQX1,
DCTN1-AS1, HTRA2, MOB1A, BOLA3-DT, WDR54, INO80B-WBP1, RTKN, C2orf81, INO80B, OR7E91P, ANKRD53, TEX261, CYP26B1, RAB11FIP5, EMX1, SPR, SFXN5, MPHOSPH10, ZNF638, CCT7, PAIP2B, PRADC1, SMYD5, NOTO, C2orf78,
FBXO41, DUSP11, TPRKB, STAMBP, NAT8, NAT8B, AHSA2P, SNORA70B, FBXO48, MIR3126, LOC339807, SLC1A4, MIR4434, LOC100133920, PNO1, NFU1, LGALSL, RAB1A, SERTAD2, MEIS1-AS3, GKN2, BMP10, C1D, LOC644838, ETAA1,
B3GNT2, TIA1, TMEM17, TIMCC, SNRNP27, C2orf42, TGFA, SNRPG, GMCL1, CNRIP1, FIGLA, CLEC4F, VAX2, CD207, MIR216A, MIR216B, MIR217, PPP4R3B, CFAP36, PNPT1, ALMS1, FANCL, SLC4A5, ACTG2, RHCE,
M1AP, SEMA4F, BOLA3, PNRC1, PM20D2, SRSF12, GJA10, GABRR1, CASP8AP2, LYRM2, MDN1, NAGK, EGR4, RRAGD, SNORA36C, AAK1, PEX13, SANBR, DEMA1, LOC339803, XPO1, APLF, CEP68, LOC400958, PPP3R1,
AFTPH, ANTXR1, PLEK, UGP2, MIR4778, ASPRV1, MXD1, PCYOX1, LINC01816, PCBP1-AS1, PCBP1, MDH1, LOC100132215, OTX1, ANXA4, MIR3682, ATP6V1B1, MIR4464, UBE2J1, RNGTT, HTR1E, ACTR2, DKFZP434J0226, IGFL2, MIR4432,
PUS10, BCL11A, REL, REL-DT, PAPOLG, USP34, PELI1, GFPT1, COMMD1, DNAAF10, DBIL5P2, EHBP1, GPR75, RPL23AP32, EFEMP1, PRORSD1P, CLHC1, RPS27A, RARS2, SLC35A1, AKIRIN2, SPACA1, LINC01590, CGA, GJB7,
VRK2, ORC3, MAP3K7, DYSF, ANKRD6, ALMS1P1, APOE, NECTIN2, TOMM40, MCEE, EXOC6B, FBXO46, MIR642A, MIR642B, IGFL3, GIPR, IGFL4, IGFL1, SNRPD2, QPCTL, CNR1, CCDC88A, FKRP, MIR320E, STRN4,
TMEM160, SLC1A5, ZC3H4, MEIS3, VPS54, SAE1, MEIS1, GKN1, ERLEC1, MTIF2, SMIM8, PUDP, ARHGAP25, ZNF284, BCL3, CEACAM16, CEACAM19, MIR4531, MECOM, RSPH6A, DMWD, DMPK, LOC388553, SIX5, IGSF23,
RASIP1, MAMSTR, FUT1, IZUMO1, FGF21, SLC25A18, CBLC, APOC1P1, ZNF296, GEMIN7, RELB, PPP1R37, APOC4, APOC1, APOC4-APOC2, CLASRP, TRAPPC6A, BCAM, APOC2, BLOC1S3, EXOC3L2, CLPTM1, SYMPK, NANOS2, FOXA3,
IRF2BP1, NOVA2, MYPOP, SNAR-E, AP2S1, MIR330, EML2-AS1, EML2, GPR4, PNMA8B, PGLYRP1, MIR769, CCDC61, PNMA8A, ZNF225, LOC100379224, KCNJ14, ZNF224, ZNF234, CYTH2, INAFM1, BORA, DIS3, NPAS1, DACT3,
GNG8, ARHGAP35, DACT3-AS1, PTGIR, PRKD2, NAPA-AS1, KPTN, NAPA, LINC00309, SLC8A2, MIR3190, MIR3191, BBC3, BRAF, SELENOW, TPRX1, NOP53, SNORD23, EMP3, TMEM143, ODAD1, ZNF114, CARD8-AS1, ASB3, CHAC2,
ZNF541, PSME4, SERAC1, CFAP206, GTF2H5, ZNF292, NTN5, DBP, CA11, SPHK2, RPL18, LMTK3, ZNF155, ZNF222, ZNF221, ZNF230, ZNF235, ZNF112, ZNF45, ZNF223, ZNF180, ZNF229, PVR, HSD17B14, BCAT2,
NKPD1, ERCC1, POLR1G, PPM1N, FOSB, RTN2, PPP1R13L, CABP5, PLA2G4C, ZNF285, PPP5D1P, CCDC8, ZNF226, KDELR1, SYNGR4, ZNF227, ZNF233, LINC00347, LINC00381, MZT1, CCDC9, PIBF1, KLF5, CTAGE11P, C5AR1,
C5AR2, EHD2, GPR75-ASB3, CCDC85A, BICRA, SNX9, SYNJ2-IT1, WDPCP, SPACA4, SACK1E, LOC100505715, CEACAM22P, PLEKHA4, PPP1R15A, CRX, CGB3, CGB1, CGB2, CGB8, LHB, C19orf73, LIN7B, KCNA7, SNRNP70, SNAR-G2,
SNAR-G1, CGB5, RUVBL2, CGB7, NTF4, TULP2, VASP, PPP5C, SPRED2, ELSPBP1, LINC00348, LINC00550, EGLN2, MIA-RAB4B, RAB4B, MIA, SNRPA, RAB4B-EGLN2, C6orf163, LOC375196, MIR3918, DYNLT1, CARD8, SYTL3, OSTCP1,
B9D2, EXOSC5, TMEM91, BCKDHA, TGFB1, BCAS3, TBC1D4, SRRM5, ZNF576, ZNF428, CADM4, ZNF404, SULT2B1, ATXN8OS, FTL, SULT2A1, GYS1, DHDH, MARK4, CKM, HIF3A, PPY, MPP2, FAM215A, TMEM101,
NAGS, BSPH1, DHX34, PROKR1, SNAR-C3, SNAR-C4, PSG3, PSG8, ACTMAP, ITGA2B, RTN4, TMEM181, SYNJ2, CYP2B7P, CEACAM8, EZR, TAGAP, HNRNPLL, CYP2A13, AXL, B3GNT8, DMAC2, ERICH4, DMRTC2, CD79A,
ARHGEF1, RPS19, LYPD4, ATP1A3, RABAC1, CYP2S1, CDKL4, THUMPD2, TMEM178A, CEACAM21, CEACAM4, CEACAM7, DACH1, ZNF575, ETHE1, PHLDB3, LYPD3, KCNN4, IRGC, SMG9, PLAUR, ZNF283, LYPD5, IRGQ, PINLYP,
PPP1R21, FOXN2, STON1, LHCGR, CEACAM20, BACH2, NUCB1, CALM3, GRWD1, G6PC3, HDAC5, PYY, LSM12, UBTF, TMUB2, ATXN7L3, HROB, ASB16-AS1, ASB16, SOD2, CCDC43, MEIOC, COX7A2L, ZFP36L2, LINC01126,
OXER1, MTA3, HAAO, SRSF7, ITPKC, DHX57, MORN2, ARHGEF33, GEMIN6, CEACAM1, GRN, SLC25A39, FAM171A2, RUNDC3A, RSPH3, LINC01122, HNRNPUL1, CCDC97, CEACAM3, GRIK5, ZNF574, CEACAM6, CEACAM5, BAX, PPFIA3,
FBXO11, OPA3, GABRR2, DYNC2LI1, MCFD2, LINC01118, ATP6V1E2, RHOQ, CRIPT, PIGF, TMEM247, LOC728819, GRIN2D, SLC4A1, FZD2, GPATCH8, CDCA7L, PCAT19, LINC02898, PKDCC, LOC388942, CALM2, KCNG3, SOS1, FNDC1,
GSK3A, CXCL17, ZNF526, ERF, SPTBN1, CYP2G1P, PRG1, TEX101, LINC01119, MSH6, LINC02901, SLC3A1, ABCG5, PPM1B, SIX2, LINC01121, SIX3, MIR559, EPCAM, STPG4, MIR4323, LOC100505622, DEDD2, ATL2, XRCC1,
LRPPRC, SOCS5, PREPL, CYP2B6, CNFN, LIPE, TMEM145, TULP4, CYP2F1, POU2F2, ADD2, CD177, ABCG8, KLC3, PLEKHH2, CIC, PRR19, PAFAH1B3, LOC728730, EML6, MIR548AD, OBI1-AS1, LIG1, GALM, MAP4K3,
MEGF8, KLHL1, PRKCB, TRIM64B, TTC7A, NCAM2, FSHR, KRTAP2-2, SRBD1, SNAR-A1, SNAR-A13, SNAR-A12, SNAR-A2, SNAR-C5, SNAR-C2, SNAR-C1, FUT2BP, EML4, NDUFB8, HIF1AN, WNT8B, SLF2, MRPL43, SEMA4G, KAZALD1,
PDZD7, TWNK, SFXN3, LZTS2, MIR608, EPAS1, SEC31B, CHUK, SNORA12, BLOC1S2, CWF19L1, SCD, OLMALINC, KRTAP2-1, LBX1-AS1, LBX1, TLX1, TLX1NB, NKX2-3, ERLIN1, SLC25A28, CUTC, PKD2L1, BCYRN1, GSG1,
BTRC, FUT2, ENTPD7, COX15, CPN1, DNMBP-AS1, KLRC2, PAX2, CIMIP6, MIR346, ABCC2, STON1-GTF2A1L, GTF2A1L, TSPYL6, WAPL, SPEN-AS1, DNMBP, KALRN, PIPSL, SLC35G1, NECAP2, CROCCP3, UQCRHL, PLCE1-AS1, FRA10AC1,
SZRD1, SRARP, TBC1D12, NOC3L, OPN4, GRID1-AS1, ZBTB17, LGI1, CPLANE2, ARHGEF19, EPHA2, FAM25A, DDI2, SLC25A34, FBLIM1, GLUD1, PLEKHM2, KLF12, SPEN, AGMAT, TAS1R2, ALDH4A1, MIR4695, FBXO42, MYOM3,
CAMKMT, PRAMEF2
